Combined immunodeficiency due to IL21R deficiency
Homo sapiens, Orphanet rare diseases and associated genes

A rare, genetic, non-severe combined immunodeficiency disorder characterized by variable B- and T-cell defects (including defective B-cell differentiation and impaired T-cell proliferation to mitogens and bacterial antigens) and natural killer cell dysfunction (ranging from impaired cytotoxicity to lymphopenia) due to IL21R deficiency, manifesting with recurrent respiratory and/or gastrointestinal tract infections and, in some cases, with severe, chronic, progressive cholangitis and liver cirrhosis associated with cryptosporidial infection.

Identifier: ORPHA:357329
Parent terms: is a Combined immunodeficiency with low immunoglobulins and normal B cells

Associated genes (1):
- IL21R (interleukin 21 receptor): disease-causing germline mutation(s) (loss of function), PMID:23440042
